SNAPC5 (small nuclear RNA activating complex polypeptide 5)
Homo sapiens, ChEA3 tissue library, pancreas

Content: genes co-expressed with the factor in samples of this tissue

Co-expressed genes (300):
GTF2A2, POP5, ATP5MG, PIGBOS1, NDUFA12, ACYP1, NDUFAB1, ISCA2, TXNDC17, VPS29, MICOS10, ETFRF1, MTHFS, COX16, SAP18, CHCHD1, ITGAE, RABIF, MRPS21, CISD1, C1orf50, CWC15, POLR3K, PFDN2, RPL36AL,
BOLA2, ST20, PTS, EXOSC1, CIAO2B, LYSET, CFAP68, CMC2, TSLIG1, TIMM8B, IFT43, SKIC8, HIKESHI, TRAPPC2L, TMEM126A, MRPS11, TIMM9, MRPL46, NDUFB10, COMMD6, SPRYD7, SRP14, MRPS31, UQCC4, SVBP,
MDP1, NDUFC2, UQCC6, SNRPF, UCHL3, CENPS, LAMTOR5, MRPS14, WASHC3, CKLF, TMEM208, TRAPPC4, SDHAF2, MRPL57, MRPL48, RP11-435I10.4, CHURC1-FNTB, NAA38, PSTK, TMEM35B, SARNP, IMMP1L, COX4I1, LYPLAL1, NEDD8,
AC007906.1, PARK7, MGST3, MED11, CCDC59, MGMT, ARL3, CAMTA1, PPCS, GON7, ZCRB1, TRMT112, RPL5P8, TMEM258, CFAP300, BLOC1S1, TMEM126B, H2AJ, NOP10, C1orf53, COA8, EEF1AKMT1, POMP, RP11-359H3.1, IFI27L1,
LAMTOR2, NUDT7, TAF12, PFDN5, TMEM186, MPC2, TMEM223, LCMT1, IFTAP, MRPL20, AKIP1, GNG10, MRPL55, TMEM256, UQCC3, TM2D1, RPL32P29, MAGOH, EMC6, HDDC3, SCNM1, MRPL21, AAMDC, EEF1AKMT2, MAGOHB,
IFT25, DPCD, FAM227B, RNLS, NSL1, MED4, CTD-2574D22.6, NDUFAF1, FSD2, EXOSC8, RPL36A-HNRNPH2, PTPMT1, THYN1, ZNF593, NDUFS5, CCDC28B, SNAPIN, LSM10, RNASEK-C17orf49, MRPS18C, BORCS5, DERL2, CNPY2, PCBD1, SLC5A2,
RP11-691N7.6, GGPS1, CHMP4A, RIIAD1, TMBIM4, COMMD3, EMG1, COX5A, COX14, SMIM1, NUDT17, RP11-87C12.2, C1orf52, PIN4, C15orf61, GAPDHP72, RNASEH2C, ANAPC16, C10orf143, CTD-2287O16.1, TATDN3, SLC25A21, RP11-791G16.2, DUSP12, CZIB,
MISFA, EMC4, CTD-2006C1.13, LIPT1, CIAO2A, EBPL, RPAIN, ATP5MJ, C11orf98, DNAJC17, RWDD3, LLPH, MPHOSPH6, ELOB, COQ7, ATP5IF1, NDUFB8, AL928654.7, RPL17P43, RPL21P39, DYNLT2B, DUT, SNX22, HSBP1, NTPCR,
NDUFC2-KCTD14, C12orf57, ARV1, TMEM218, RPP30, ZNF684, RPL17P41, SCGB2A1, COX20, RPL23AP8, GLOD4, CRADD, C16orf95, TEX30, SIVA1, MRPL51, PSMB6, FSAF1, TIMM10, SAT2, MTIF3, C11orf71, EMC9, RPS13, NSMCE1,
ORMDL2, NGDN, GPN3, C1orf122, TSFM, CINP, DYNLL1, TRAPPC2B, RP11-242C24.2, EAPP, MRPS15, SLIRP, HYPK, RPLP1, GLRX2, NPC2, PAM16, COA4, ZMYND12, RP11-624L12.1, MTFMT, BACC1, SNRNP25, TIMM22, RTRAF,
PRR4, RBM34, DMAC1, TMEM216, ELP4, FLYWCH2, MRLN, MRPL52, CMB9-22P13.1, H2AC25, RPS10P14, RPL11, SLIRP-OT1, METTL5, FMC1, LSM3, PIERCE2, NDUFB6, MRPL43, POLR2L, SMCO4, BOLA1, BCAS2, BOLA3, DNAJC19,
ZNF576, APIP, MED19, RXYLT1, NDUFS4, C1orf56, RPL21, LYSMD2, VKORC1, ZNG1B, CUTC, METTL18, COMMD1, FAM24B, DPY30, DYRK4, UFC1, RPL17P50, POLR3GL, SS18L2, MED6, ZSWIM7, RPL7P47, RAMAC, RPL31P35
